Organism: Rattus norvegicus
Source: NCI-Nature Pathway Interaction Database, Enrichment Map gene sets
Note: members projected from human orthologs

Genes (31):
- Bcl2 (BCL2, apoptosis regulator)
- Bcl2l1 (Bcl2-like 1)
- Btk (Bruton tyrosine kinase)
- Cbl (Cbl proto-oncogene)
- Crkl (CRK like proto-oncogene, adaptor protein)
- Epo (erythropoietin)
- Epor (erythropoietin receptor)
- Gab1 (GRB2-associated binding protein 1)
- Grb2 (growth factor receptor bound protein 2)
- Hras (HRas proto-oncogene, GTPase)
- Inpp5d (inositol polyphosphate-5-phosphatase D)
- Irs2 (insulin receptor substrate 2)
- Jak2 (Janus kinase 2)
- Lyn (LYN proto-oncogene, Src family tyrosine kinase)
- Mapk14 (mitogen activated protein kinase 14)
- Mapk8 (mitogen-activated protein kinase 8)
- Nfkb1 (nuclear factor kappa B subunit 1)
- Pik3r1 (phosphoinositide-3-kinase regulatory subunit 1)
- Plcg1 (phospholipase C, gamma 1)
- Plcg2 (phospholipase C, gamma 2)
- Ptpn11 (protein tyrosine phosphatase, non-receptor type 11)
- Ptpn6 (protein tyrosine phosphatase, non-receptor type 6)
- Rap1a (RAP1A, member of RAS oncogene family)
- Shc1 (SHC adaptor protein 1)
- Socs3 (suppressor of cytokine signaling 3)
- Sos1 (SOS Ras/Rac guanine nucleotide exchange factor 1)
- Stat1 (signal transducer and activator of transcription 1)
- Stat5a (signal transducer and activator of transcription 5A)
- Stat5b (signal transducer and activator of transcription 5B)
- Tec (tec protein tyrosine kinase)
- Vav2 (vav guanine nucleotide exchange factor 2)

Pathway: EPO signaling pathway
